Organism: Homo sapiens
Source: ChEA3, ARCHS4 co-expression library
Content: the 300 genes whose expression follows the factor's most closely across public RNA-seq samples

Co-expressed genes (300):
FAM221A ZNF793 ZBTB8B PCDHA4 ZNF713 ZNF382 ZNF891 CCDC122 OLA1P3 PKD1L2 SPATA6L MCF2L2 KIR3DX1 CA5A CFAP69 NPFFR1 ASPA ZNF37BP ZNF506 MAGI2 TIGD1 ZNF774 KCNV1 AP4S1 HTN1
FGF13 MPV17L RAB1B U2AF2 SZRD1 INTU TCF23 SDF4 GANAB AKAP9 WTIP TRIM73 NACC1 WDR1 ZNF519 FAM228B P4HB NXNL2 ZNF556 TRAF7 TSLIG3C APH1A FLII ZNF445 LRRC59
ZSCAN30 ODF2L TMC2 EIF4G1 ZNF626 ISY1-RAB43 SEC61A1 ASB3 MRPS17P1 HCAR1 ZNF850 HDGF WDPCP ZNF562 LHFPL5 SHISA9 CATSPERG ZDHHC15 ZNF431 ABCA9 ORC4 TMEM212 ACBD7 CCDC169 GADL1
LASP1 XKR4 AKR1B15 CA5B MOGS DMAC2L RPAP2 TMEM266 GALR1 PPP5D1P ZNF383 ACOT11 FAM227A ZNF716 UPF1 NFE2L1 ZNF674 ZBTB8A NMNAT1 HDLBP CHMP4B POU5F2 RPS6KA5 TCEANC2 EYS
OR7D2 YKT6 RAB35 CCDC30 MGAT4B KIF6 ZNF667 NUCB1 OPRD1 GDAP1 ZBTB25 MYO1C HNRNPUL2-BSCL2 GPR137C TRAPPC2 ZNF829 PLCB3 TEX9 ADAMTSL3 GNB2 LINC02210 CENPB SLC35E3 FAM120A TCAF2
NIBAN2 TOGARAM2 MBD5 PTPA AKT1 TKT ZNF8 ADGRD2 BAG6 TRMT9B LYRM7 NELFB MORN3 ZFP14 RAB5C CLN5 PKM PRKCSH TPD52L2 NUGGC MGAT4C CYSLTR1 ZNF471 SSBP2 CAPNS1
INPPL1 ZDHHC5 FRK TMED9 IZUMO2 MYH9 CSPG4P12 ATP1A4 SCAI ZNF292 KCNB1 HELB RNFT2 FBXO15 EFCAB6 FSIP2 PTGR2 PCDHB1 RHOC TPH2 GRINA GTF2IRD2 LRRC74B ZNF540 CCDC90B
ZNF665 SLC4A2 ZNF320 HERC2P8 LAMP1 ZNF37A HERC2P5 BCAS4 CCDC125 ACTN4 ZNF280D GLB1L3 AGO3 RAD23B FOXL2NB ZNF568 N4BP2L2 ATXN7L3 ZNF675 CHRNA7 LRRC57 RER1 NOP9 CORO1B MIPOL1
RILPL1 IGFL4 HINFP ZNF26 SLC25A16 ALG10B RPS6KA4 CDC42BPB PLXNB2 EFCAB12 SLC39A7 CCDC144A CYB5R5 CFAP92 ZNF670-ZNF695 FBXL20 SH3BP5L ZNF554 NPAP1 PGBD4 CANT1 LDHAL6CP TRAPPC3L PAAF1 RGPD5
C5AR2 MYLK3 TMEM192 PLEKHD1 CYP46A1 SUZ12P1 CNKSR3 HNRNPA1P54 PRPF19 ZNF785 PES1 ZNF273 PDCD6IPP2 HTRA4 GABPB2 PTGES3L FBXO48 PSPN MTND4P30 SEPTIN9 RRN3P1 GLIPR1L2 DZANK1 SLC14A2 TTC7B
EPPIN CAPN1 XKR9 USP5 RUFY2 MOGAT3 CNOT12 ERF EIF5A ARHGDIA IRAK1BP1 KCNE4 XPNPEP3 TCEANC BSG F2RL3 FAM153CP AKT1S1 RRBP1 KCTD19 GIPC1 ZNF99 FER1L5 PLA2G4C CFL1
ATP9B ETFBKMT TRIM72 IRAK1 ZNF844 PNPLA6 SND1 ZNF385C GSTO2 ASTN2 ADAM32 ZNF766 ZBTB7B SLC9A4 TMEM68 CLUH PDZD7 WHAMMP3 INO80C PGAP6 PCNX3 TCTN1 GTF2IP7 ZNF264 CARM1

Transcription factor: ZNF529 (zinc finger protein 529)
